EPAS1 (Homo sapiens): relations recorded in MSigDB transcription factor motif sets

EPAS1 has its expression controlled by IRF1; MAZ; TCF3.